Organism: Homo sapiens
Source: ChEA3 tissue library, innate immunity
Content: genes co-expressed with the factor in samples of this tissue

Co-expressed genes (300):
DMPK, B4GALT2, SLC25A23, CLSTN1, TCF3, FBXL16, PALLD, CCNG2, RGS11, SCARA3, PCBP4, NFATC4, SLC16A2, ATP1B2, DMWD, BOK, NLGN2, NRBP2, CAV1, KIRREL1, EFEMP2, LRP11, SCRIB, ZBTB12, P3H3,
NPR2, EFS, LAMA4, ECE1, SLC39A6, FBXL7, EGFR, PKD1, ARHGEF17, DKK3, MTCL1, MATCAP1, AEBP1, MRC2, OLFML2A, MTSS2, CAND2, GPSM1, SPEG, LOXL1, NFASC, DTNA, GPR176, APCDD1, TEAD1,
SFRP1, OLFM2, MARCKSL1, MEX3D, FGFR1, NFIX, CAMK2N1, ADAMTS7, CELF3, DTX3, CTIF, PLCG1, RAB11FIP3, BRSK1, SKI, ANGPTL2, MXRA5, FKBP10, SYT7, ZFTA, GAREM2, EHBP1, GSE1, TNPO2, LRFN3,
FZD7, REEP2, CNOT12, DCHS1, SLIT1, IRX5, AGAP2, GRIK5, SOX8, CMTM4, ADD2, CNTFR, SLC22A17, KDM4B, SGCE, CHST10, PALM, THY1, MAP4, LRRC4B, CACNG7, PRKG1, ZSCAN18, ABCA3, ADGRL1,
CHST1, BCL9, SEPTIN5, F2R, DAB2IP, NNAT, TMEM59L, GOLGA2P7, HCN3, SOX2, SOCS7, CLIP3, TMEM151B, TEAD2, PCGF2, ADGRB2, MFAP2, PIANP, IGSF3, SOBP, NACAD, CASKIN1, SOX12, SHC2, SV2A,
PLEKHG5, AJM1, WASF1, TSPAN11, PTPRF, DAG1, SEMA5B, ATN1, EVI5L, VPS37D, FAM168B, FBLN1, LTBP1, CSDC2, ARHGAP33, B3GAT1, MEIS3, FAM219A, PTMS, PCDHGC3, ZNF512B, CELSR2, B4GALNT4, ERBB2, IGFBP5,
FHOD3, TUBB2A, DDR1, AJUBA, L1CAM, EGLN3, CHPF, FMN2, UNC119B, HDAC2, MAGED1, KCNJ4, DBNDD1, MDFI, LAMB1, PIK3R2, ADCY6, FGD1, NYAP1, ARHGAP35, RP5-1187M17.10, PLCD3, CAP2, BRSK2, DDX42,
APC2, CHST3, NKAIN1, CORO2B, NR2F2, FAM171A2, KAZN, YAP1, ANTXR1, MAGED4, ADAMTSL1, DMTN, GRIN2D, DUSP26, SBK1, PCDH18, CLSTN3, MASP1, STC2, PRRC2B, GOLGA8A, PRRT1, MTA1, ZNF521, CACNA1H,
SCRN1, DPYSL4, NCKAP1, CELSR3, PPP1R26, FBLL1, KIF1A, CNIH2, CSNK1E, FAM131B, SORCS2, C1QL1, DOK4, UBE2QL1, PCSK1N, IFT140, PCDHGC4, CHN1, SGIP1, SEPTIN3, APBA2, NPEPPS, MARCHF4, ZFYVE9, ZEB1,
MEX3A, SALL2, DENND2B, ADGRG1, SH3D19, ELFN1, RAB6B, SEMA4G, PFKP, MAPK8IP1, MOXD1, RABGAP1, JAM3, ZNF853, CHD3, PPFIA3, TTYH1, CDK2AP1, CNTN3, UBFD1, LLGL1, SNPH, RAI1, FSTL1, LRIG1,
TRIM67, PRSS12, GDAP1L1, SCN8A, PNCK, PREPL, UBE2O, PLXNB3, PSD2, LARP6, RCAN2, MAB21L1, PCBP2, SYNGAP1, BSN, PARD3, DLG5, PDZD4, MEX3B, BGN, PODXL2, IGF2BP2, TSPAN7, EPN2, CSPG5,
CEND1, ZNF618, ANKRD11, TMEM108, NSMF, FBLN5, KIF3C, PTK7, STMN3, ZCCHC24, ATP1A3, PGAP4, ADD1, COL12A1, SMG6, RGMA, CCNI, GNAO1, PEA15, MEGF8, SYT13, FAT4, ZNF532, ATP6V1G2, KCNC1

Transcription factor: GLIS2 (GLIS family zinc finger 2)
